Organism: Homo sapiens
Source: Rat Genome Database disease ontology annotations
Evidence codes: EXP inferred from experiment; IAGP association of genotype and phenotype

Genes annotated directly (82):
- ADGRG1 (adhesion G protein-coupled receptor G1): EXP from CTD PMID:29892016
- AR (androgen receptor): IAGP from ClinVar PMID:10946887; IAGP from ClinVar PMID:25741868; IAGP from ClinVar PMID:28492532
- ARHGAP6 (Rho GTPase activating protein 6): EXP from CTD PMID:29892016
- ATAT1 (alpha tubulin acetyltransferase 1): EXP from CTD PMID:29892016
- ATM (ATM serine/threonine kinase): EXP from CTD PMID:29892016; IAGP from ClinVar PMID:23807571
- B3GAT1 (beta-1,3-glucuronyltransferase 1): EXP from CTD PMID:29892016
- BCAS1 (brain enriched myelin associated protein 1): EXP from CTD PMID:29892016
- BCL2 (BCL2 apoptosis regulator): EXP from CTD PMID:29892016
- BCL2L11 (BCL2 like 11): EXP from CTD PMID:29892016
- BLTP3A (bridge-like lipid transfer protein family member 3A): EXP from CTD PMID:29892016; IAGP from ClinVar
- BRCA2 (BRCA2 DNA repair associated): IAGP from ClinVar PMID:1044354; IAGP from ClinVar PMID:10449599; IAGP from ClinVar PMID:10717622; 29 more
- CASC19 (cancer susceptibility 19): IAGP from ClinVar PMID:32251286
- CASC8 (cancer susceptibility 8): IAGP from ClinVar PMID:32251286
- CASP8 (caspase 8): EXP from CTD PMID:29892016
- CDCA7 (cell division cycle associated 7): EXP from CTD PMID:29892016
- CDH1 (cadherin 1): EXP from CTD PMID:14961571; IAGP from ClinVar PMID:11747475; IAGP from ClinVar PMID:15235021; 4 more
- CDKN1B (cyclin dependent kinase inhibitor 1B): EXP from CTD PMID:29892016
- CHD3 (chromodomain helicase DNA binding protein 3): EXP from CTD PMID:29892016
- CHEK2 (checkpoint kinase 2): EXP from CTD PMID:12533788; IAGP from ClinVar PMID:10617473; IAGP from ClinVar PMID:11719428; 18 more
- COL23A1 (collagen type XXIII alpha 1 chain): EXP from CTD PMID:29892016
- CP (ceruloplasmin): IAGP from ClinVar PMID:28492532
- DENND4B (DENN domain containing 4B): EXP from CTD PMID:29892016
- DNMT3B (DNA methyltransferase 3 beta): EXP from CTD PMID:29892016
- DOCK2 (dedicator of cytokinesis 2): EXP from CTD PMID:29892016
- DUBR (DPPA2 upstream binding RNA): EXP from CTD PMID:29892016
- EMSY (EMSY transcriptional repressor, BRCA2 interacting): EXP from CTD PMID:29892016
- FBRSL1 (fibrosin like 1): EXP from CTD PMID:29892016
- GRIN2A (glutamate ionotropic receptor NMDA type subunit 2A): IAGP from ClinVar PMID:28492532
- HAUS6 (HAUS augmin like complex subunit 6): EXP from CTD PMID:29892016
- HLA-DOA (major histocompatibility complex, class II, DO alpha): EXP from CTD PMID:29892016
- HOXB13 (homeobox B13): EXP from CTD PMID:22236224; IAGP from ClinVar PMID:22781434
- INCENP (inner centromere protein): EXP from CTD PMID:29892016
- ITGB8 (integrin subunit beta 8): EXP from CTD PMID:29892016
- KDM2A (lysine demethylase 2A): EXP from CTD PMID:29892016
- KMT2B (lysine methyltransferase 2B): IAGP from ClinVar PMID:25741868
- KNL1 (kinetochore scaffold 1): EXP from CTD PMID:29892016
- LARP4B (La ribonucleoprotein 4B): EXP from CTD PMID:29892016
- LINC03103 (long independently transcribed non-coding RNA 3103): EXP from CTD PMID:29892016
- LOC105375751 (uncharacterized LOC105375751): IAGP from ClinVar PMID:32251286
- MAD1L1 (mitotic arrest deficient 1 like 1): EXP from CTD PMID:29892016
- MAP2K1 (mitogen-activated protein kinase kinase 1): EXP from CTD PMID:29892016
- MBD2 (methyl-CpG binding domain protein 2): EXP from CTD PMID:29892016
- MBNL1 (muscleblind like splicing regulator 1): EXP from CTD PMID:29892016
- MECOM (MDS1 and EVI1 complex locus): EXP from CTD PMID:29892016
- MEIS1-AS3 (MEIS1 antisense RNA 3): EXP from CTD PMID:29892016
- MMP14 (matrix metallopeptidase 14): EXP from CTD PMID:29892016
- MOB2 (MOB kinase activator 2): EXP from CTD PMID:29892016
- MSH6 (mutS homolog 6): IAGP from ClinVar PMID:30801050
- MSR1 (macrophage scavenger receptor 1): IAGP from ClinVar PMID:12244320
- MYO9B (myosin IXB): EXP from CTD PMID:29892016; IAGP from ClinVar
- NDUFAF6 (NADH:ubiquinone oxidoreductase complex assembly factor 6): IAGP from ClinVar PMID:25741868
- OACYLP (O-acyltransferase like, pseudogene): EXP from CTD PMID:29892016
- PALB2 (partner and localizer of BRCA2): IAGP from ClinVar PMID:17200668
- PAX9 (paired box 9): EXP from CTD PMID:29892016
- PKNOX2 (PBX/knotted 1 homeobox 2): EXP from CTD PMID:29892016
- POU2F2 (POU class 2 homeobox 2): EXP from CTD PMID:29892016
- PPFIBP2 (PPFIB scaffold protein 2): EXP from CTD PMID:29892016; IAGP from ClinVar
- PRNCR1: IAGP from ClinVar PMID:32251286
- PTEN (phosphatase and tensin homolog): IAGP from ClinVar PMID:10234502; IAGP from ClinVar PMID:10866302; IAGP from ClinVar PMID:11071384; 6 more
- RASSF3 (Ras association domain family member 3): EXP from CTD PMID:29892016
- REEP1 (receptor accessory protein 1): IAGP from ClinVar PMID:28492532
- RFX7 (regulatory factor X7): EXP from CTD PMID:29892016
- RN7SKP114 (RN7SK pseudogene 114): EXP from CTD PMID:29892016
- RNASEL (ribonuclease L): EXP from CTD
- RNF43 (ring finger protein 43): EXP from CTD PMID:29892016
- RNLS (renalase, FAD dependent amine oxidase): EXP from CTD PMID:29892016
- RNU6-148P (RNA, U6 small nuclear 148, pseudogene): EXP from CTD PMID:29892016
- RNU6-456P (RNA, U6 small nuclear 456, pseudogene): EXP from CTD PMID:29892016
- RNU6-491P (RNA, U6 small nuclear 491, pseudogene): EXP from CTD PMID:29892016
- SPTAN1 (spectrin alpha, non-erythrocytic 1): IAGP from ClinVar PMID:28492532
- SUCLA2 (succinate-CoA ligase ADP-forming subunit beta): IAGP from ClinVar PMID:15877282
- SUGCT (succinyl-CoA:glutarate-CoA transferase): EXP from CTD PMID:29892016
- TCF4 (transcription factor 4): EXP from CTD PMID:29892016
- TCF7L2 (transcription factor 7 like 2): EXP from CTD PMID:29892016
- TNC (tenascin C): IAGP from ClinVar PMID:25741868
- TOR1A (torsin family 1 member A): EXP from CTD PMID:29892016
- TP53 (tumor protein p53): IAGP from ClinVar; IAGP from ClinVar PMID:27993330; IAGP from ClinVar PMID:35419288
- TSHZ1 (teashirt zinc finger homeobox 1): EXP from CTD PMID:29892016
- TTC28 (tetratricopeptide repeat domain 28): EXP from CTD PMID:29892016
- VPS35 (VPS35 retromer complex component): IAGP from ClinVar; IAGP from ClinVar PMID:25741868
- WRN (WRN RecQ like helicase): IAGP from ClinVar PMID:25741868
- ZFHX3 (zinc finger homeobox 3): IAGP from ClinVar PMID:25741868

Genes annotated directly: IAGP from ClinVar (553):
OPLAH PTPRO LRCH1 SSRP1 USP9Y ANKRD23 YWHAZ CLPTM1L MTHFD1L CD4 RFX5 CYFIP2 ATRX FLII WDHD1 GTPBP4 AK2 RPL18A TSC2 RELA MAPKBP1 CDK12 WDR31 CDK20 IFNAR1
ACP3 VPS33B AASS SLC39A6 KIF23 MATN2 RAB24 CBLC KIF2C FAM13C VWA8 SNX25 NFKBIZ UTP18 ARPP21 NUP153 ZNF618 TFDP1 EVPL RETREG2 CEP170 WWP2 NFX1 SYMPK CD47
PRKDC EMB ULK4 MCCC1 UTP4 MBTPS1 ETF1 FOXK1 WASF2 TEAD2 MYCBP2 CDK5RAP3 C1orf159 RAI14 MLLT3 KANK2 USP30 GIGYF1 ATOSA CUX1 UBTD1 ESYT1 SFMBT1 SIRT5 LPAR3
SLC1A5 ERICH1 HNRNPM SLC9B2 B4GALT6 TM9SF2 TCF3 ACBD6 TRH CAMSAP1 TNIP3 CALM3 TLK1 MADD BTRC NAT10 NKPD1 ANPEP SCARF1 DNAAF9 PAN2 SNX4 DHX35 PPP2R5B IMPACT
IKZF1 SMAD7 VAMP5 PNLIPRP2 FER GLB1 MST1 GCN1 ACAA2 ASB1 ARFGAP3 STK11IP NEK4 KLHDC9 ABCB10 NDUFS3 OCRL MTREX TIMM44 FRMD5 ADAM32 SAFB PTTG1 KLHL18 CACNA1C
MED15 FXYD3 GPS2 IFT88 ZNF800 STPG2 C6orf62 TECPR2 HOMER1 FPGS AOC2 EIF4G1 CNOT10 XAB2 KANSL3 CYP4F8 ITGB5 SORD GCNA TRIML1 GPD2 ATF7IP STAMBP DZIP3 TDG
CREB3L4 SAMD5 PIEZO2 SIGLEC10 KMT2C UFM1 WDR76 CPNE1 CYFIP1 DGKD ERG COL6A3 ATP6V1A CEP250 MRPL55 EIF4G3 CTNNAL1 GINS2 SGSM3 EFTUD2 YES1 SERINC1 COL1A2 STIM2 KANSL1L
TNFSF10 PIKFYVE DOCK1 B4GALNT4 NCF2 CTSC FBH1 DRC7 LOXL1 GAPDH RYBP MALSU1 ZNF831 SF3B4 STRADB CSRNP1 XPNPEP1 PSD4 TRIOBP HP1BP3 CCDC110 PFKP TOR1AIP2 CNOT4 USP36
MAP4K2 DDX1 TRPM4 PRKD3 DENND4C NCAPD3 PDGFA COPS6 MEGF8 CLASP2 HEATR6 FASTK HLA-C KLC4 TM6SF2 MYBL2 SNRNP200 LAMB1 CACHD1 TRMT44 BTBD9 SLC22A14 GOT1 DDX31 HIGD1A
HNRNPU BCL9L LRBA TOR1B PLEKHA6 VPS13B DNM1L ZIM3 ATP2B4 CIAO2B SEC61A1 ZNF3 ZFP30 ENO1 MUC16 ELP2 RCC1 HDHD5 ZCCHC7 NPHP4 RUVBL2 ARHGEF10L SLC4A2 TKT TLE1
TARBP1 SPOP TXN PORCN ICA1 ALCAM USP5 BASP1 ZFAND4 ZZEF1 KCNH1 PPP2R1B TMEM147 GEMIN2 SIAE TRPV3 HLA-DRB1 PARK7 CCDC9 THAP12 SLC38A2 CC2D1A FLNB MIDN SEC23B
RAB3GAP1 ACTG1 IQGAP1 SIGMAR1 WWC3 ABCA5 BBS9 HSPA4 ACACA TXNRD1 ABCF3 FAM8A1 LTF ROCK1 FAM120B NUDT12 RAB3GAP2 ZBTB7B NAA20 DCTN4 GLOD4 CUL3 ZCCHC14 CHD6 PSMC6
VCX3A SRCAP KCNT2 ZBTB44 MDN1 CLIP1 SP3 SATB2 KIAA0753 NIPBL BMP5 ULBP1 KLC1 TP53BP1 TCP1 AGK ZFAT GPR108 NAA15 MRPS9 CALML6 TROAP PHF3 SMPDL3A RPS6KA2
CNOT1 ZNF331 DYNC1H1 CLN3 KRIT1 KLHL2 ILF2 CSNK2B CIDEA PHF20 RGPD3 SGTA AOPEP PSMB8 AGO4 CKM AFG3L2 EEF1D DRD4 RBM5 GLYR1 CSNK2A2 GNB3 TIMM13 RFC3
TFAP4 ELOB SEZ6L2 PGAP3 GPI CENPE MKI67 GLMP SLAIN2 NRDC CHD4 CEACAM3 SFI1 NME3 THOC5 SLC44A4 STK35 TXNL1 IPO11 DBF4 DUOX1 MRPL15 TMEM45A ZNF525 IBTK
NEO1 RPTOR NAPRT EPS15 SBF2 AHSA1 NCOR1 INTS1 CDK1 AGR3 PLXNB2 HSPA8 HERC2 KMT2D NUP210 TTC17 PRDM15 RPS27A XYLB LILRA6 YWHAQ CENPC TRA2A ZNF77 APLP2
PEAK1 KIF22 ASH2L CNOT12 BSDC1 AFF3 NKAPD1 PCID2 TFCP2 MSH3 CD79A PABPC1 ZRSR2 DVL1 ADGRV1 PPAT EXOSC10 METTL6 SMARCA1 NFIB RCN3 TNS2 GARRE1 UBR4 CLCN5
SNX13 INTS10 TMEM59L MRPL2 PPP6R3 NBPF1 MCL1 CNBP DHX30 AKR1A1 CES1 CERT1 PHYH RPP30 GRB7 TLK2 MYG1 PPARD CAD CPLANE1 IQCN A1CF IGF2R PLK4 PCDH18
ATP9B SLC37A4 COMMD2 HMG20B DHX15 PCSK6 COQ8A GMPPB AKNA CREBRF KDELR1 BIRC6 APEX1 TRIP12 HGD ABCC10 MRPS2 SORBS2 NDUFS2 GDE1 RABEP1 TMEM260 N4BP3 SLC1A4 NSD2
MYO6 EPRS1 ADAMTS20 DOCK7 IRAG1 SYBU RUFY2 ASPSCR1 ZNF516 PREB PPP3CA GPKOW ELOA ARRDC3 TSN MFN1 COL6A1 HEXA C19orf44 GULP1 AKAP10 NKG7 TOGARAM2 MGAT4A XPO7
TBL1XR1 GDI1 PANX2 EXOSC7 UBE2C SRSF1 MAST2 CFAP161 SMARCA5 RAMP1 TRAM2 TRIP13 TLE3 LTN1 RBBP6 PPP1R18 CSGALNACT2 NHLRC2 KHDC4 ALG1L2 MAT1A NOS1 MYL6 IL6ST SDHC
ANKH TMEM63B DEF8 DR1 INSIG1 VARS2 RNF20 ATAD2 DDX5 NOX1 MTAP MAP1S MS4A15 RGS11 HLTF PBK FZR1 WWOX CDK13 CTPS2 HDAC11 SCN7A TMED10 SLC22A17 GNL3
ACTR3 PRKCZ GON4L

Shown not to apply (1):
- CYP3A4 (cytochrome P450 family 3 subfamily A member 4): no association, IAGP PMID:15180491

Further genes annotated to more specific terms (7):
- BRAF (B-Raf proto-oncogene, serine/threonine kinase)
- EHBP1 (EH domain binding protein 1)
- ELAC2 (elaC ribonuclease Z 2)
- KRAS (KRas proto-oncogene, GTPase)
- MSMB (microseminoprotein beta)
- NRAS (NRAS proto-oncogene, GTPase)
- VEGFA (vascular endothelial growth factor A)

Disease: Familial Prostate Cancer
Identifier: DOID:9005539
Synonyms: hereditary prostate cancer
Parent terms: is a prostate cancer
Child terms with annotated genes: Prostate Cancer, Hereditary, 13 (1); Prostate Cancer, Hereditary, 2 (1); Prostate Cancer, Hereditary, 9 (1); Prostate Cancer, Hereditary, 1 (8); Prostate Cancer, Hereditary, 12 (1); Prostate Cancer, Hereditary, X-Linked 3 (1)
